Organism: Mus musculus
Source: Gene Ontology annotations
Aspect: molecular function
Evidence codes: ISO sequence orthology

Genes annotated directly (1):
- Pon3 (paraoxonase 3): enables, ISO

GO term: dihydrocoumarin hydrolase activity
Catalysis of the reaction: 3,4-dihydrocoumarin + H2O = 3-(2-hydroxyphenyl)propanoate + H+.
Identifier: GO:0047856
Synonyms: 3,4-dihydrocoumarin hydrolase activity; dihydrocoumarin lipase activity
Parent terms: is a carboxylic ester hydrolase activity
